# Lipomatosis, Multiple

Organism: Homo sapiens
Source: Enrichr library DisGeNET
Set type: genes associated with a disease
Resource: https://www.disgenet.org

Genes (30):
TP53, FRS2, MIR28, CD34, MDM2, COL18A1, CDKN2A, DCN, PYGM, STAT5A, IRF1, SPIN1, STAT5B, HMGA2, LEP, PTEN, DYRK2, CPM, NFIB, BAP1, PLAG1, GDNF, RB1, MSRB3, MEN1,
MAZ, LPP, CDK4, SETBP1, CD6
